Organism: Mus musculus
Source: Gene Ontology annotations
Aspect: biological process
Evidence codes: IEA electronic annotation; IGI genetic interaction

Genes annotated directly (4):
- Cmya5 (cardiomyopathy associated 5): acts upstream of or within, IGI with Ppp3ca (regulates skeletal muscle adaptation) PMID:21427212
- Gtf2i (general transcription factor II I): involved in, IEA
- Gtf2ird1 (general transcription factor II I repeat domain-containing 1): involved in, IEA
- Gtf2ird2 (GTF2I repeat domain containing 2): involved in, IEA

Further genes annotated to more specific terms (12):
Myh7, Mtor, Ppp3ca, Tnni1, Igfbp5, Atp2a2, Actn3, Nfatc1, Tnnc1, Tead1, Tnnt1, Mymk

GO term: regulation of skeletal muscle adaptation
Any process in which skeletal muscle adapts, with consequent modifications to structural and/or functional phenotypes, in response to a stimulus. Stimuli include contractile activity, loading conditions, substrate supply, and environmental factors. These adaptive events occur in both muscle fibers and associated structures (motoneurons and capillaries), and they involve alterations in regulatory mechanisms, contractile properties and metabolic capacities.
Identifier: GO:0014733
Parent terms: is a regulation of muscle adaptation
Regulates: regulates skeletal muscle adaptation
Child terms with annotated genes: transition between fast and slow fiber (10); transition between slow and fast fiber (2); regulation of skeletal muscle hypertrophy (3)
